Organism: Homo sapiens
Source: Enrichr library lncHUB lncRNA Co-Expression
Set type: genes whose expression correlates most with the named gene across public RNA-seq samples
Resource: https://amp.pharm.mssm.edu/lnchub/

Genes (100):
DISC1 CLASP2 MXI1 DHX33 PMEL ACVR2B OCA2 MYEF2 ZEB2 SIRPA MYO10 MDGA2 CLCN7 PIP4K2A MYO5A CLCN6 SMYD4 TSC1 TTYH3 NLGN1 PWWP3A HPS4 HIPK2 CDK2 CAPN3
ZFYVE16 PLEKHA5 PAG1 TRIB2 STX7 DPPA3 SPAG9 TEKTIP1 SOX10 P2RX7 CA14 ARL10 IGSF11 ANKFY1 TYRO3 TET1 PRDM14 PPT2-EGFL8 SNCA LIN28A SLC24A5 NRG3 PAX3 TTYH2 MMP17
MGAT5B PPT2 PKNOX2 DIPK1C SEMA6A PHLPP1 EFR3B VAT1 WDR81 TRIM71 EDNRB ATP6V0A1 TBC1D16 ZSCAN10 DNMT3B ITPKB SOX6 IFFO1 CRACD TUBB4A C12orf76 DPPA4 DENND5B GPR143 ZNF280B
MITF C10orf90 RAPGEF1 PFAS GPR137B LZTS1 ZNF608 CPEB2 SLC35B4 GYPC GPR19 DENND5A DAAM2 PHACTR1 ABR MLANA DIP2C UBAP1L SRGAP2B CABLES1 TRPM1 MICAL3 JARID2 SRGAP2 TECPR2

Set: SEMA6A-AS1
